Organism: Mus musculus
Source: Alliance of Genome Resources disease annotations
Evidence codes: IEA electronic annotation

Associated genes (1):
- Aif1 (allograft inflammatory factor 1): marker via orthology, IEA based on Aif1 (Rno)

Disease: meningoencephalitis
A central nervous system disease that involves encephalitis which occurs along with meningitis.
Identifier: DOID:10554
Synonyms: Cerebromeningitides; Cerebromeningitis; Encephalomeningitides; Encephalomeningitis; Meningoencephalitides
Parent terms: is a Central Nervous System Infections; is a Central Nervous System Viral Diseases; is a meningitis; is a encephalitis
